Organism: Mus musculus
Source: miEAA, GO Annotations indirect mature

microRNAs (38):
mmu-miR-34b-3p, mmu-miR-669m-3p, mmu-miR-124-3p, mmu-miR-3082-5p, mmu-miR-709, mmu-miR-339-5p, mmu-miR-466a-3p, mmu-miR-1198-5p, mmu-miR-3075-5p, mmu-miR-876-5p, mmu-miR-3079-5p, mmu-miR-3089-5p, mmu-miR-466a-5p, mmu-miR-665-3p, mmu-miR-10a-5p, mmu-miR-466e-5p, mmu-miR-298-5p, mmu-miR-466e-3p, mmu-miR-1199-5p, mmu-miR-297b-3p, mmu-miR-297c-5p, mmu-miR-511-3p, mmu-miR-1187, mmu-miR-297b-5p, mmu-miR-324-3p,
mmu-miR-134-5p, mmu-miR-155-5p, mmu-miR-1195, mmu-miR-466p-5p, mmu-miR-467g, mmu-miR-466h-3p, mmu-miR-26a-5p, mmu-miR-466d-3p, mmu-miR-706, mmu-miR-10b-5p, mmu-miR-297a-5p, mmu-miR-466n-3p, mmu-miR-5135

microRNA set: negative regulation of activation-induced cell death of T cells (GO:0070236)
